Organism: Homo sapiens
Source: Enrichr library BioPlex 2017
Set type: proteins that physically interact with the named protein or belong to its complex
Resource: http://bioplex.hms.harvard.edu/

Genes (30):
CASC3, CLK2, CLK3, DHX30, ELAVL2, ETF1, FAM120A, GSPT1, HNRNPC, IGF2BP1, IGF2BP3, LARP1, LARP1B, MOV10, NCBP1, NCBP3, PABPC1, PABPC4, PABPC4L, PAIP1, PDE1C, PIP4K2C, RBBP6, SRSF1, SRSF12,
UPF1, YTHDC1, ZC3H11A, ZC3H18, ZCCHC3

Set: GSPT2
